Cd7 (CD7 antigen)
Mus musculus, TFLink, small-scale evidence

Targets (1):
- Nfkb1 (nuclear factor of kappa light polypeptide gene enhancer in B cells 1, p105): inferred by curator [TRRUST]; PMID 29087512, 18355446
